# replicative lifespan: decreased (nolinospiroside F)

Organism: Saccharomyces cerevisiae S288C
Source: Saccharomyces Genome Database phenotype annotations

Genes whose perturbation gives this phenotype (4):
- SOD2 (superoxide dismutase SOD2): null, classical genetics, mutant abrogates the increase in replicative lifespan observed in wt cells treated with steroidal sa PMID:23439553
- UTH1 (SUN family protein UTH1): null, classical genetics, mutant abrogates the increase in replicative lifespan observed in wt cells treated with steroidal sa PMID:23439553
- SOD1 (superoxide dismutase SOD1): null, classical genetics, mutant abrogates the increase in replicative lifespan observed in wt cells treated with steroidal sa PMID:23439553
- SKN7 (kinase-regulated stress-responsive transcription factor SKN7): null, classical genetics, mutant abrogates the increase in replicative lifespan observed in wt cells treated with steroidal sa PMID:23439553

Parent terms: is a replicative lifespan: decreased
